GO term: D-sorbitol catabolic process
Species: Mus musculus
Database: Gene Ontology annotations
Description: The chemical reactions and pathways resulting in the breakdown of sorbitol (D-glucitol), one of the ten stereoisomeric hexitols. It can be derived from glucose by reduction of the aldehyde group.
Identifier: GO:0006062
Synonyms: sorbitol breakdown; sorbitol catabolism; sorbitol degradation
Parent terms: is a D-sorbitol metabolic process; is a hexitol catabolic process
Aspect: biological process
Evidence codes: IBA biological aspect of ancestor; IEA electronic annotation; ISO sequence orthology

Genes annotated directly (1):
- Sord (sorbitol dehydrogenase): involved in, IBA; IEA; ISO
